Organism: Homo sapiens
Source: CellMarker 2.0
Tissue: Esophagus
Condition: Esophageal Squamous Cell Carcinoma

Marker genes (1):
- MS4A1 (membrane spanning 4-domains A1): experiment (PMID 34192657)

Cell type: Follicular B cell, Esophagus, Esophageal Squamous Cell Carcinoma
Cell Ontology: CL:0000843
Papers: Dissecting the single-cell transcriptome network underlying esophagus non-malignant tissues and esophageal squamous cell carcinoma. EBioMedicine 2021 (PMID 34192657)
